Organism: Mus musculus
Source: Gene Ontology annotations
Aspect: biological process
Evidence codes: IBA biological aspect of ancestor; IEA electronic annotation; ISO sequence orthology; ISS sequence or structural similarity

Genes annotated directly (9):
- Htr5a (5-hydroxytryptamine (serotonin) receptor 5A): acts upstream of or within, ISO | involved in, ISS; IEA; ISO
- Htr1d (5-hydroxytryptamine (serotonin) receptor 1D): involved in, IBA; ISO
- Htr1a (5-hydroxytryptamine (serotonin) receptor 1A): involved in, ISS; IBA; ISO; IEA
- Gnao1 (guanine nucleotide binding protein, alpha O): involved in, IBA; IEA; ISO
- Htr5b (5-hydroxytryptamine (serotonin) receptor 5B): involved in, ISS
- Htr1b (5-hydroxytryptamine (serotonin) receptor 1B): involved in, ISS; IBA; IEA; ISO
- Gnai1 (G protein subunit alpha i1): involved in, IEA; ISO
- Htr1f (5-hydroxytryptamine (serotonin) receptor 1F): involved in, IBA; IEA; ISO
- Htr4 (5 hydroxytryptamine (serotonin) receptor 4): involved in, IBA

GO term: adenylate cyclase-inhibiting serotonin receptor signaling pathway
An adenylate cyclase-inhibiting G protein-coupled receptor signaling pathway initiated by serotonin binding to its receptor, and ending with the regulation of a downstream cellular process.
Identifier: GO:0007198
Synonyms: serotonin receptor, adenylate cyclase inhibiting pathway
Parent terms: is a adenylate cyclase-inhibiting G protein-coupled receptor signaling pathway; is a G protein-coupled serotonin receptor signaling pathway
